B4galt4
Mus musculus, miEAA, NPInter mature

microRNAs (10):
- mmu-miR-181c-5p
- mmu-miR-485-3p
- mmu-miR-546
- mmu-miR-181b-5p
- mmu-miR-140-3p
- mmu-miR-181d-5p
- mmu-miR-335-3p
- mmu-miR-31-3p
- mmu-miR-1962
- mmu-miR-181a-5p
